Set: PPM1D
Species: Homo sapiens
Database: Enrichr library Phosphatase Substrates from DEPOD
Set type: substrates of a phosphatase
Resource: http://www.koehn.embl.de/depod/

Genes (9):
ATM, CHEK1, CHEK2, H2AX, MAPK14, MDM2, RPS6KA3, TP53, UNG
